Gene list: abcb11
Species: Homo sapiens
Database: Harmonizome dataset GeneRIF Biological Term Annotations
Description: ATP-binding cassette, sub-family B (MDR/TAP), member 11. The membrane-associated protein encoded by this gene is a member of the superfamily of ATP-binding cassette (ABC) transporters. ABC proteins transport various molecules across extra- and intra-cellular membranes. ABC genes are divided into seven distinct subfamilies (ABC1, MDR/TAP, MRP, ALD, OABP, GCN20, White). This protein is a member of the MDR/TAP subfamily. Members of the MDR/TAP subfamily are involved in multidrug resistance. The protein encoded by this gene is the major canalicular bile salt export pump in man. Mutations in this gene cause a form of progressive familial intrahepatic cholestases which are a group of inherited disorders with severe cholestatic liver disease from early infancy. [provided by RefSeq, Jul 2008] (NCBI Entrez Gene Database, 8647)
Set type: biological term
Association: gene-biological term associations from literature-supported statements describing functions of genes
Measurement: association by literature curation

Genes (7):
- JAG1 (jagged canonical Notch ligand 1)
- G6PC2 (glucose-6-phosphatase catalytic subunit 2)
- NR1H3 (nuclear receptor subfamily 1 group H member 3)
- ABCB11 (ATP binding cassette subfamily B member 11)
- ABCC2 (ATP binding cassette subfamily C member 2)
- ABCB4 (ATP binding cassette subfamily B member 4)
- ATP8B1 (ATPase phospholipid transporting 8B1)
